microRNA set: CLTCL1
Species: Homo sapiens
Database: miEAA, NPInter mature

microRNAs (2):
- hsa-miR-218-1-3p
- hsa-miR-488-3p
